Organism: Homo sapiens
Source: miEAA, GO Annotations indirect mature

microRNAs (21):
hsa-miR-16-5p, hsa-miR-186-5p, hsa-miR-7108-3p, hsa-miR-4258, hsa-miR-4667-3p, hsa-miR-26b-5p, hsa-miR-30a-5p, hsa-miR-10b-5p, hsa-miR-218-5p, hsa-miR-6792-3p, hsa-miR-5193, hsa-miR-30c-5p, hsa-miR-335-5p, hsa-miR-6865-3p, hsa-miR-99b-5p, hsa-miR-615-3p, hsa-miR-4691-5p, hsa-miR-155-5p, hsa-miR-124-3p, hsa-miR-1-3p, hsa-miR-320a-3p

microRNA set: zonula adherens (GO:0005915)
